UP163
Homo sapiens, Probes & Drugs

Targets (4):
- LMNA (lamin A/C): biochemical pActivity 4.8
- TSHR (thyroid stimulating hormone receptor): biochemical pActivity 4.8
- FTL (ferritin light chain): biochemical pActivity 4.5
- HSD17B10 (hydroxysteroid 17-beta dehydrogenase 10): biochemical pActivity 4.4
